Organism: Homo sapiens
Source: Harmonizome dataset GeneRIF Biological Term Annotations
Set type: biological term
Association: gene-biological term associations from literature-supported statements describing functions of genes
Measurement: association by literature curation

Genes (145):
KRT19 ICAM1 MTUS1 TPM1 DDC LGALS1 PKM ERAS KRT6A EBAG9 LAMB3 SHH GOLPH3 RUNX3 MIR15B ESR1 MMP26 PRSS2 SRC EPHA7 BAG1 MEG3 LARGE1 TRPM8 MIR138-1
BSG NOTCH1 TOP2B JAG1 LGR5 BCL2L12 PRDX1 TLR5 BRINP3 CNR2 GEMIN2 S100A7 LAMC2 ERCC5 FURIN TP53 TWIST2 NOTCH3 FABP5 NOS2 VIM CCNB1 SMAD4 MIR639 FLNA
SPARC LGALS3 ESR2 HIF1A TWIST1 KRT13 CENPH BIRC5 SOX2 MMP9 MIR184 KRT17 ERBB2 FLOT1 CNR1 AKT1 HGF MIR25 SLC44A2 CDH1 VEGFA TP63 KRT8 MIR21 MIR26A1
PIGP SNAI1 CTNNB1 CSK IFNA2 FOXC1 EZH2 MMP14 KLRC1 ETV4 KLK10 CDKN2A PTGS2 UCA1 PPIAL4E MKI67 MMP2 ABCC1 CAV1 VEGFC PDCD1 MMP7 TRPV3 MMP1 JAG2
MIR138-2 PLAU EGF ILK GNAI2 TRPV1 SOD2 MVP MT-CO2 BMI1 KRT16 KRT18 MTDH IL19 VHL MED19 B3GNT8 GJB2 PTK2 BIRC2 CA9 BATF2 ITGB4 ITGA3 BRCA2
MIR181A1 FASN FADD CDKN1A PLAUR CD44 MET LGALS7 LMO4 CTSK SKP2 IL18 BCL2 MIR200B EGFR ITGB1 DNMT3B EZR TAS2R16 SNIP1

Gene list: tongue
A fleshy movable process of the floor of the mouths of most vertebrates that bears sensory end organs and small glands and functions especially in taking and swallowing food and in humans as a speech organ. (BRENDA Tissue and Enzyme Source Ontology, BTO_0001385)
